Organism: Mus musculus
Source: Alliance of Genome Resources disease annotations
Evidence codes: IEA electronic annotation

Associated genes (56):
- Abcb1a (ATP-binding cassette, sub-family B member 1A): implicated via orthology, IEA based on ABCB1 (Hsa)
- Abcb1b (ATP-binding cassette, sub-family B member 1B): implicated via orthology, IEA based on ABCB1 (Hsa)
- Adam28 (a disintegrin and metallopeptidase domain 28): implicated via orthology, IEA based on ADAM28 (Hsa)
- Adgrb1 (adhesion G protein-coupled receptor B1): marker via orthology, IEA based on ADGRB1 (Hsa)
- Ager (advanced glycosylation end product-specific receptor): marker via orthology, IEA based on AGER (Hsa)
- Akt1 (Akt serine/threonine kinase 1): implicated via orthology, IEA based on AKT1 (Hsa)
- Anxa1 (annexin A1): marker via orthology, IEA based on ANXA1 (Hsa)
- Anxa2 (annexin A2): marker via orthology, IEA based on ANXA2 (Hsa)
- Ar (androgen receptor): marker via orthology, IEA based on AR (Hsa)
- Areg (amphiregulin): marker via orthology, IEA based on AREG (Hsa)
- Arpc2 (actin related protein 2/3 complex, subunit 2): marker via orthology, IEA based on ARPC2 (Hsa)
- Aurka (aurora kinase A): marker via orthology, IEA based on AURKA (Hsa)
- Brms1 (breast cancer metastasis-suppressor 1): marker via orthology, IEA based on BRMS1 (Hsa)
- Cav1 (caveolin 1, caveolae protein): implicated via orthology, IEA based on CAV1 (Hsa)
- Ccl5 (C-C motif chemokine ligand 5): marker via orthology, IEA based on CCL5 (Hsa)
- Ccnd3 (cyclin D3): marker via orthology, IEA based on CCND3 (Hsa)
- Cd44 (CD44 antigen): marker via orthology, IEA based on CD44 (Hsa)
- Cdkn2a (cyclin dependent kinase inhibitor 2A): implicated via orthology, IEA based on CDKN2A (Hsa)
- Cdkn2b (cyclin dependent kinase inhibitor 2B): implicated via orthology, IEA based on CDKN2A (Hsa)
- Clu (clusterin): marker via orthology, IEA based on CLU (Hsa)
- Crkl (Crk like proto-oncogene, adaptor protein): marker via orthology, IEA based on CRKL (Hsa)
- Csnk1e (casein kinase 1, epsilon): implicated via orthology, IEA based on CSNK1E (Hsa)
- Dlg1 (discs large MAGUK scaffold protein 1): implicated via orthology, IEA based on DLG1 (Hsa)
- Ebag9 (estrogen receptor-binding fragment-associated gene 9): marker via orthology, IEA based on EBAG9 (Hsa)
- Ezh2 (enhancer of zeste 2 polycomb repressive complex 2 subunit): marker via orthology, IEA based on EZH2 (Hsa)
- Fgd1 (FYVE, RhoGEF and PH domain containing 1): marker via orthology, IEA based on FGD1 (Hsa)
- Fhit (fragile histidine triad gene): implicated via orthology, IEA based on FHIT (Hsa)
- Foxc1 (forkhead box C1): marker via orthology, IEA based on FOXC1 (Hsa)
- Hif1a (hypoxia inducible factor 1, alpha subunit): marker via orthology, IEA based on HIF1A (Hsa)
- Hoxb7 (homeobox B7): marker via orthology, IEA based on HOXB7 (Hsa)
- Hsd17b1 (hydroxysteroid (17-beta) dehydrogenase 1): marker via orthology, IEA based on HSD17B1 (Hsa)
- Il13 (interleukin 13): marker via orthology, IEA based on IL13 (Hsa)
- Il18 (interleukin 18): marker via orthology, IEA based on IL18 (Hsa)
- Inha (inhibin alpha): marker via orthology, IEA based on INHA (Hsa)
- Jup (junction plakoglobin): marker via orthology, IEA based on JUP (Hsa)
- Kiss1 (KiSS-1 metastasis-suppressor): marker via orthology, IEA based on KISS1 (Hsa)
- Kit (Kit proto-oncogene receptor tyrosine kinase): marker via orthology, IEA based on KIT (Hsa)
- Map2k4 (mitogen-activated protein kinase kinase 4): marker via orthology, IEA based on MAP2K4 (Hsa)
- Met (met proto-oncogene, receptor tyrosine kinase): marker via orthology, IEA based on MET (Hsa)
- Mier3 (MIER family member 3): marker via orthology, IEA based on MIER3 (Hsa)
- Mmp13 (matrix metallopeptidase 13): marker via orthology, IEA based on MMP13 (Hsa)
- Ncoa4 (nuclear receptor coactivator 4): marker via orthology, IEA based on NCOA4 (Hsa)
- Nefl (neurofilament, light polypeptide): implicated via orthology, IEA based on NEFL (Hsa)
- Ntrk3 (neurotrophic tyrosine kinase, receptor, type 3): marker via orthology, IEA based on NTRK3 (Hsa)
- Pcna (proliferating cell nuclear antigen): marker via orthology, IEA based on PCNA (Hsa)
- Prkci (protein kinase C, iota): marker via orthology, IEA based on PRKCI (Hsa)
- Rad50 (RAD50 double strand break repair protein): marker via orthology, IEA based on RAD50 (Hsa)
- Runx3 (runt related transcription factor 3): implicated via orthology, IEA based on RUNX3 (Hsa)
- Socs1 (suppressor of cytokine signaling 1): marker via orthology, IEA based on SOCS1 (Hsa)
- Socs2 (suppressor of cytokine signaling 2): marker via orthology, IEA based on SOCS2 (Hsa)
- Socs3 (suppressor of cytokine signaling 3): marker via orthology, IEA based on SOCS3 (Hsa)
- Tmbim6 (transmembrane BAX inhibitor motif containing 6): marker via orthology, IEA based on Tmbim6 (Rno)
- Ubr5 (ubiquitin protein ligase E3 component n-recognin 5): implicated via orthology, IEA based on UBR5 (Hsa)
- Vegfc (vascular endothelial growth factor C): marker via orthology, IEA based on VEGFC (Hsa)
- Wif1 (Wnt inhibitory factor 1): marker via orthology, IEA based on WIF1 (Hsa)
- Xrcc1 (X-ray repair complementing 1): implicated via orthology, IEA based on XRCC1 (Hsa)

Disease: invasive ductal carcinoma
A breast ductal carcinoma that is characterized by infiltration into the fibrous or fatty tissue of the breast outside of the duct where it originated.
Identifier: DOID:3008
Synonyms: ductal adenocarcinoma; infiltrating ductal carcinoma of breast; infiltrating duct carcinoma; infiltrating duct carcinoma of breast; infiltrating duct carcinomas; invasive breast ductal carcinoma
Parent terms: is a breast ductal carcinoma
